# Shwachman-Diamond syndrome

Organism: Mus musculus
Source: Rat Genome Database disease ontology annotations
Evidence codes: IAGP association of genotype and phenotype; ISO sequence orthology

A syndrome characterized by exocrine pancreatic insufficiency, bone marrow failure and skeletal abnormalities.

Genes annotated directly (7):
- Wac (WW domain containing adaptor with coiled-coil): ISO from ClinVar PMID:25741868
- Srp54a (signal recognition particle 54A): ISO from CTD; ISO from ClinVar PMID:25741868
- Efl1 (elongation factor like GTPase 1): ISO from ClinVar PMID:25741868
- Sbds (SBDS ribosome maturation factor): IAGP from MouseDO; ISO from CTD; ISO from ClinVar PMID:12496757; 1 more | susceptibility, ISO from OMIM
- Dnajc21 (DnaJ heat shock protein family (Hsp40) member C21): ISO from CTD; ISO from ClinVar PMID:25741868
- Srp19 (signal recognition particle 19): ISO from ClinVar
- Serpini2 (serine (or cysteine) peptidase inhibitor, clade I, member 2): IAGP from MouseDO

Identifier: DOID:0060479
Synonyms: congenital lipomatosis of pancreas; metaphyseal chondrodysplasia, Shwachman type; pancreatic insufficiency and bone marrow dysfunction; SDS; SDS1; Shwachman-Bodian-Diamond syndrome
Parent terms: is a metaphyseal dysplasia; is a exocrine pancreatic insufficiency; is a lipomatosis; is a Congenital Bone Marrow Failure Syndromes
